Set: VZ in caudal midinferior temporal cortex (area TF)
Species: Homo sapiens
Database: Harmonizome dataset Allen Brain Atlas Prenatal Human Brain Tissue Gene Expression Profiles
Set type: tissue
Association: gene-tissue associations by differential expression of gene across tissues
Measurement: gene expression by microarray

High expression (1643):
TICAM2, KCNAB3, ITPRID2, GTF2H2B, KICS2, CCDC154, MYO6, STON1-GTF2A1L, TRIM24, AHCTF1, ZCCHC9, NUP43, MRPS14, DDX60, GEN1, NYNRIN, KIR2DL1, CHRAC1, SMIM30, SNORD14E, METTL25, TLK1, FBLN7, MTREX, USP16,
CENPK, CKS1BP6, SPATA22, LIFR, POGLUT3, BRIP1, UEVLD, CENPE, MAT2A, XAGE2, FLJ37035, SPOUT1, RPS27L, PTH2R, IRAK3, CDC23, AFG3L1P, PAG1, FABP5, CKS2, TRMT5, MICU2, EPCIP-AS1, METTL2B, ETNK1,
TMCO2, MSH2, BUB1B, MIS18BP1, USO1, MFSD8, ZFYVE16, GNA13, ERBIN, PEA15, ZNF404, MYH10, HACE1, ZCWPW2, MGME1, SLC35A3, B3GALNT2, TEX30, DIPK2A, FNDC8, ARID5A, SPIN4, MTBP, EEF1E1, EXTL2,
LRRCC1, OTUD6B, GAFA3, SNAP23, TTC32, ITPRIP, GDPD3, PTCD3, PLEKHF2, ECT2, NANP, BUB1, PTPRZ1, TMC4, HAT1, HADHB, FGFRL1, MANEA, TCP11, TRMT11, SFRP1, MASTL, TMEM132D, COBLL1, GIN1,
SLC9A3-OT1, PRPF39, SMC6, P4HA1, CUL5, GGCT, E2F3, APOH, GRAMD1C, PI4K2B, THAP10, PEX13, TMEM109, KIF23, LIMS3, FABP5P3, MAP2K6, URM1, ANKRD20A9P, TIMM21, CD2AP, C4orf33, ITGB3BP, CKAP2, PAXBP1,
RUNX3, DNAJC10, SCRIB, LOC124685, RNF17, SP1, DCLRE1C, PABPC1L, PKD2, NUDT19, PLGRKT, TTK, KLF3, SLC15A4, PCLAF, MTARC1, HELB, PIK3R4, SPPL2A, DHFR2, CTNNAL1, SENP8, CASP1, THUMPD2, SGO2,
TCAF2, ZMYM1, SGCE, NUDCD2, ASPM, MAT2B, CD46, USP8, ARL6IP6, H2AX, IQGAP1, POLQ, JKAMP, RAD51AP1, IKBIP, PSMA1, RHOA, TTC23, TMEM68, AFF1, LOC389831, ZNF514, STAG2, PIGY, NEMP1,
NPEPL1, STK17B, TRDMT1, SEC23IP, N4BP2L1, GSTCD, AP4E1, RFESD, DEPDC1, NUF2, TMEM38B, ITGA6, ERCC6L2, ARSB, GALNT4, SCAF8, ZNF615, PRDM16, AGO3, TRMT10B, ZCCHC4, DNAAF5, HMGB2, SQLE, CKS1B,
TP53, RIPK1, STK36, NUDT21, NPHP3, ARHGAP5, NKAP, ZNF844, PLEKHH1, HESX1, DENND4C, ACTL6A, FADS1, PIGA, MYL6, DLG5, PHIP, SMC3, RAD18, SMC2, MAP3K7, CTNNB1, LIPG, LINC03040, INTU,
NADK, DHFR, ANLN, SHCBP1, ZNF518A, FGFR1OP2, LIMD1, NFYC-AS1, CEP128, ILK, TENT2, FLT3LG, SYCP1, LOC100287728, AASS, MITD1, BAG4, DOCK8-AS1, IGF2BP3, RPAP3, BMS1P20, CDC73, LOC100129478, SACS, NEK2,
PSIP1, PSMA3-AS1, NUP54, OAT, SUV39H1, CLEC2D, LYPLAL1, ZBTB20-AS1, CTBP2, PDLIM7, ZNF875, LGALS4, ZNF268, CASP8AP2, ETFDH, TMX1, G3BP1, LRIG3, HSPA4L, ETFA, NAPEPLD, SNRPG, HIBCH, GEM, KCNK15,
SMARCA5, TMED7, ADAM9, FAM120C, ABCB10, KNL1, SLC35F5, CPSF2, HMGN2P15, RCN2, GCA, ENY2, BBS2, SMNDC1, HFM1, TNIP2, CEP135, CREM, USP53, UGGT2, COMMD8, ACAT2, FIGNL1, CTDSPL2, LPIN3,
MYOZ1, CCNL1, NOTCH1, PBK, NEDD4, RMI2, ZNF639, PSMA3, CRYAA, NRG1, FBXO43, EEF1AKMT2, PRSS22, TWSG1, KCNK10, TP53BP2, DDIAS, ATP1A2, CCNB1, ZNF407-AS1, GCFC2, TICRR, KRT7, CDCA2, SOAT1,
MIR924HG, EVA1C, SH3BGRL, WHAMM, SLC2A10, OMA1, RSBN1, IL7, ITGAV, LSM14A, H2AZ1, RNF130, MGC70870, TCEAL9, CLTRN, UNC5CL, SNX13, PNPO, FLOT2, DNAJC15, GRB10, SLC2A8, DTD2, NEDD1, FUT8,
NUDT12, SLK, OIP5, COPB2, ABCD3, TMX3, BPNT1, LRCH3, SCAF11, RIF1, EEA1, ZNF662, OTULIN, ANXA5, ZNF334, APTX, NEK7, PRPF40A, ZPBP, ACSM2A, SNX6, STK3, VEZF1, AFG3L2, ZNF710,
CENPQ, VPS13C, C6orf120, BLOC1S5, MALAT1, TEX12, KPNB1, BTG2, TEX15, ZNF705D, PELI2, RFWD3, RPA3, AQP6, CREB5, HSPA14, FRYL, CLCN7, HINT2, ALDH6A1, ZC3H11A, GAB1, LOXL4, PARPBP, STON2,
MRPL50, AHSA2P, ARFIP1, DUSP10, LOC399815, DOCK11, ERF, TAGLN2, SORD, ZC3H10, RTKN2, LOC727820, SDHAF3, ACP3, RBM26, KPNA2, MAD2L1, YEATS4, MYORG, RNPEPL1, AIF1L, RO60, RPL22L1, RAB3GAP2, SEC23A,
ERI1, SAR1B, TYMS, C1orf94, NFATC4, FMO5, HDDC3, CDO1, UGDH, USP1, LRRC75B, ARK2N, DDX11, ADK, CCNB2, MRPS18A, GALK2, CYB5D1, BBS10, TRPM7, TIMM29, FLT4, DNMBP, SENP2, PEX3,
PCDH11X, PLAT, CYP2U1, PTPN13, CRYZ, SPTSSA, TEAD3, ETAA1, PLK4, C3orf38, LOC727916, BST1, MELK, WDFY1, TCIM, CDKN3, XRCC2, HOPX, NDC80, LIPT2, CWF19L2, SLC25A35, CDK2AP1, ATP11A, LBR,
SLC15A2, NAALADL2, NEURL3, AP3B1, KNTC1, TSPAN8, PRELID2, SETD6, SMIM10, MORC4, XRCC4, GMNN, FAHD2A, CNIH1, SBNO2, SCYL3, TMTC4, POGLUT2, ATF3, TAF7L, CNTLN, RAB8B, SLF2, CCNG1, SOX2,
IL17RC, GIPC1, RAVER1, CWC22, VCL, RUMY4, ZC3H4, FANCM, PSMC6, MND1, TMEM267, SEPTIN11, LDAH, CASP7, ZFYVE26, PLAG1, LINC01548, SKIDA1, IL33, UHRF1, MAGT1, PYROXD2, TRMT10A, REXO2, LRRC58,
WDHD1, ZBTB40, GCLM, HMGN2P46, SARDH, ASTE1, DELE1, ZCRB1, ZNF180, MLC1, ORC6, RSRC2, TASOR, C5, SSB, EIF2S1, NOTCH2, MTARC2, ZNF217, XKR8, MINDY2, RAD21, GOLGA8O, CA2, TMEM170A,
CEP55, BORA, E2F7, CDC14A, ECHDC1, PILRA, MON2, BRCA2, ABHD3, ITM2B, S1PR1, UPF2, ZRANB2, NEIL3, ZNF788P, LRRC37BP1, CENPU, RFPL1, GCSH, KTN1, BNIP2, NEK3, EIF5A2, CIAO2A, TOP2A,
RB1, PRKD1, TTF2, NSL1, EVC2, SACM1L, CCDC121, TOGARAM1, BNIP3L, DNAJC25-GNG10, KDM8, MGC72080, NUDT9P1, WWC3, LARP7, GP9, SUGCT, PHAX, UGP2, GAL3ST4, PLXNC1, PAICS, GPR82, PYCR1, TPP1,
SRSF1, NLRX1, CCDC18, WBP4, CDK1, GPR180, NRDE2, MED14, CEP350, ARHGEF40, CDKAL1, ZNG1A, HNRNPR, PRMT6, MS4A3, AEN, CREBZF, TMBIM6, PCMTD2, MSH6, HMMR, PTGER2, TSEN15, SPATA6, TMEM132B,
APPL2, LINC01341, ZNF700, ZNF705A, LRR1, FMO4, NEUROG1, WASF2, SLC33A1, NUFIP2, CIMIP2C, PITX1, MTM1, SKIC8, RDX, INSIG1, CD58, FLNA, ZNF69, ARL5A, DIAPH2, LOC442293, HSPE1, CDCA8, MAMDC2,
MAIP1, MINDY4, CCNA2, BBIP1, LDB3, IQCF5, ZDHHC13, TLR10, BBX, VPS29, LTBP1, DPY19L4, WDR35, FAIM, TBX6, KYAT3, ZDHHC15, CCDC88A, PALB2, PRIMPOL, FANCD2, CNIH4, AIDA, MCM6, DLEU2,
RFC1, GTF2E1, DNAJC16, ANKRD13A, MGARP, SGO1, DBF4, PCBD2, PCNX4, ARSL, ZMAT1, DHRS4-AS1, POMT2, BPIFB2, HOXD11, SPG11, NAT1, SLC30A1, RPRD1A, STAG1, MMP15, SUMF1, MTHFSD, ACR, DEPDC1B,
WBP2NL, NHSL2, TMEM64, DLEU7, CEP192, FAM234A, TRIM45, SMC4, OR52B6, COMMD10, SMAD5, CDH23, DPM1, RBBP7, TRIM22, HES1, HMGN1, MYBL1, FBXO32, FAHD2B, NCAPH, JAM3, SENP6, H6PD, NMNAT1,
AJUBA, PRDX4, FAM120A, EXOSC3, EML3, PGM2, CMC1, SACK1B, DARS1, ARL1, HTR3D, PNRC2, NKTR, RGS18, RBM15, TMCO4, ANAPC4, CARNMT1, DNAI1, SEPTIN10, RAD1, UFSP2, MBNL1, TMEM33, LOC93622,
OR4C45, SGK3, NHLRC2, AFG2B, PTPN14, PNISR, RNF168, ARL13B, DIAPH3, STBD1, PARS2, LOC646890, TTTY21, OR5T3, PTPN12, UTP20, NUP37, TARBP1, EIF5AL1, PDIA6, MMRN1, MID1IP1, LINC01205, MAML2, DTL,
INPP1, WEE2-AS1, CTSV, SKA3, HMGB3P22, TSEN54, PRC1, SLF1, SLC25A21-AS1, DCAF13, ADORA2B, RAB21, SMC5, STXBP3, TFAMP1, CLDND1, CEP112, SLC2A4RG, XPO4, MZT1, CEBPG, PDGFD, IFT74, VPS54, ASL,
FOXB2, ADCY3, CFAP418, CCNE2, PSMA4, TAF9, KIF18A, RDH14, PLOD2, PIBF1, RBM7, TUBD1, FSTL1, ACKR4, RBM39, FUT5, TSN, MIS18A, PIMREG, SLC44A5, FUCA2, LINC00687, ID4, NUP133, ZNF503-AS1,
ELOVL1, KRCC1, POT1, MMUT, LOC646050, TMPPE, DLGAP5, NFKB2, GLMN, SRSF6, DRC12, PKN3, ZNF773, TMEM89, PTPRQ, RP2, GATM, MDK, SALL1, TP53I13, KLHL15, CEACAM22P, XAF1, RNF26, LSM5,
CD59, PALLD, PHF13, CTNNA1, MKKS, BRCA1, BIRC5, ITGB8, TRERF1, HS1BP3, NAE1, CCN1, RADX, CHM, SH3GL1, N4BP2L2, LGALS3BP, CHRNA9, LOC100132831, EED, FBXO5, CDYL, TUG1, NUP107, SPRED1,
IFIT1, RNF170, DNAJC27, WDR12, DHX40, KPNA1, ST8SIA1, ADGRV1, ARL11, SPICE1, SPAG9, ANXA2P1, TXLNA, MAPK1IP1L, TRIM6, PDZRN3, CLNS1A, C1QTNF12, APPBP2, MCCC2, ZNF658, SULT1C4, ORC3, NT5C, HNRNPC,
ATOSA, DMXL1, TNS4, PCGF5, WDR19, GPAM, RAB3GAP1, LOC390705, TSPAN6, BCLAF3, LAP3, HMGN3, CDCA7, C11orf65, H2AZ2, GK3, HELLS, WDR62, CDKN2C, YIPF4, SLC10A3, CENPC, LTA4H, ARID4B, SNTA1,
RAP1B, HSDL2, QSOX2, PPFIA1, ZNG1E, OR52B4, WDR89, RRM1, CCNJL, CDH20, PTN, CENPL, TLR3, PALS1, LRRC74B, FKBP14, TLX3, NUS1, C5orf34, FMR1, PHF11, RBP3, SPMIP2, ARL6IP1, TMEM39A,
RNF115, PILRB, IL12A, INHBB, LEPROT, PTTG1, CC2D2A, FAM111A, DYNC2H1, EAF2, AMMECR1, RNFT1, RHEB, MMP21, RBBP8, OR5AC2, CD63, ANKRD20A3P, PDIK1L, MCEE, ESF1, MRPL39, OR51F1, ITGB1, H1-1,
CDC25B, HSPD1, THOC2, CENPI, CEP20, NACAD, AMFR, RLN2, SGCD, TEFM, CALHM2, PBLD, RCE1, SCD, PRDM16-DT, H2BC13, C17orf75, COL11A1, DCLRE1A, TTC39B, MACF1, LOC389765, RGPD8, THAP5, ICMT,
TAP2, FZD8, DSPP, SPAG5, ALDH3A1, ZNF816, POLI, NR1D2, GPC4, KCNH1, TIGD6, ANKRD40CL, ZNF451, NLRP8, ZNF80, DPM3, RGS22, ERAP2, VPS36, PARP4, SAP30, ADCY7, WWC2-AS2, TRIM65, CDC14B,
RHOJ, TCF7L1, BCKDHB, SUGT1P1, GPR39, SPANXA2-OT1, DNAH11, CENPF, TMBIM1, KCNMB3, CASQ1, ABCD4, IQGAP2, PODN, PPP1R35, CCDC47, GALK1, KMT2A, GPALPP1, BLID, DMRTA1, SEC14L4, SLC38A6, ZNF484, DCPH1,
BTN2A2, PNPT1, INTS4P2, MYBL2, PLK1, C1orf174, CDCA3, TCF21, USP25, OR8B8, CEP250, POLE2, LOC439933, EIF2AK3, PTTG3P, ERGIC2, CDK13, C9, JPT2, SAMD9, SUZ12, MLH1, SLC35D2, ARMC12, GTSE1,
RYK, SLC16A5, CFAP47, CTR9, SLCO6A1, PRKD3, KRTAP25-1, ASB3, ECHDC2, TMEM67, GMCL1, S100G, IRF9, LRRTM3, ZNF24, DNAJC13, CEP83, SRBD1, TMEM216, EP400P1, LIMA1, FLJ32742, CELSR1, RUFY4, C19orf18,
CSMD2, C1GALT1C1, TP53TG5, GULP1, LINC00474, EFHC2, DDAH1, MEIS2, PHF10, STK39, RBBP5, PSMB1, RAD51C, STOM, BRDT, ERLIN1, MCM3, SRRM1, HMGN2, RIPOR3, CDT1, ZBTB44, MTMR11, ZWINT, PDK3,
MOXD1, ARHGEF6, MKI67, ESCO1, GLI3, ZNF229, OR6N1, ZSCAN10, CYREN, NOG, RACGAP1, TRMT2B, ABCA13, ITGA2, THBS2, PPP4R3A, COL9A1, ZNF701, SEPHS1, EGF, RFXAP, AQP5, NEK4, ZBTB10, MSH5,
ATF7, PPAT, SETX, ENTPD5, MARCHF8, RIDA, PIF1, MPHOSPH9, RHPN2P1, NMD3, LINC01554, ZNF257, NUP58, PRORP, FAM182B, FGFR3, ATP6V1G1, SEC24A, DDB1, ACBD4, CEACAM19, JUN, LAPTM4B, CCDC88B, PSPH,
TMEM165, ODR4, PHF19, RNF213, LAMP2, MAGEA8, CRLS1, PLSCR1, FBXL4, LAMB2, PLA2G3, FUT8-AS1, FLJ37201, PDCD4, AGPAT5, DENND5A, PTTG2, NRAP, CYP7B1, RAD51, LRP4, HACD4, SHROOM3, ENO3, NEK11,
PKMYT1, FLNB, MCM10, ZNF200, FES, LRRC52, RPF1, ELOVL5, CDC42EP1, GPCPD1, GCAT, HES5, OR1D5, ZNF326, SYNE2, IFNG, RECQL, DDX50, NDUFS1, DEFB107B, BTG3, LMF1, HMSD, MBOAT1, NUAK2,
C5orf15, MKLN1, RPGRIP1, CUL4A, KLHL21, TNFRSF19, XIRP2, OXR1, TONSL, ACADL, ESCO2, FSTL5, EFNA4, COA5, VIM, HBP1, RLN1, RBBP6, LOC100130691, NIFK, CEP43, TMEM107, AAMDC, ZNF781, TREX1,
WASHC4, LIG4, APH1B, OR5A2, FBXO17, DTYMK, SPDEF, ARSA, JRK, CDC7, LFNG, CANX, KCNJ13, CEP89, SAXO4, NIBAN1, LY6S-AS1, SLC12A2, MOCOS, LACTB2, GPBAR1, HEPACAM2, ZNF460, SMARCAL1, OR6K3,
SUCLG2, RHAG, ATP23, ZNF311, LSG1, PLPP3, NUP160, JAM2, MPDZ, ZNF840P, PLEKHG1, ZNF214, MTAP, BPIFA1, RILPL2, OTOS, LINC02880, FRG2, CHEK2P2, TMPO, MISO1, RAD54B, E2F5, TARS3, SOX21,
FURIN, SAPCD2, ZSCAN30, PLCH1, GSTZ1, NCK1, PABPC4L, MRPL19, SLC44A2, KIF19, LDHB, ZSCAN5A, SLC39A11, NAA15, H2BC6, ACY1, CHEK2, MUC1, MFRP, CHAF1B, HKDC1, GINS3, ORC1, DNA2, GPATCH8,
DONSON, KCNJ2-AS1, TIFA, DEK, HAAO, EEPD1, TNFRSF13C, PRRC2C, RPRD1B, GSTM5, RECQL4, GOLGB1, GPC1, LIN54, OAF, SRI, DDX59, LINC00307, TBC1D1, LRRC10B, PCGF6, GOLPH3L, HSPE1P7, ARHGEF26, ANKRD20A13P,
ABTB2, CARF, FAN1, ARMS2, ERMAP, LOC100268168, DZIP1L, KIF15, LGALS3, LDHA, PLXNB1, DTWD1, TMEM139, INTS14, EIF3J-DT, IL36RN, ANAPC1, PDK4, NAA16, ANKRD20A11P, PTGDR2, GPM6B, GDF6, RRM2B, ATF6,
SSC5D, PCNA, RCL1, GPBP1, GOLM2, GNG10, UBA2, FGFBP3, CETN3, LDLRAP1, RCOR1, RNASEH2C, ZNF876P, NUCKS1, FOLH1B, PCDHGC5, PIK3CA, OXER1, PM20D2, NFATC2IP, SMYD5, PLEKHA7, HSPA4, FGGY, H2BC7,
OR2D3, UCP2, EEF2KMT, RHPN2, SIGLEC1, TBX1, SNAPC1, PTCD2, REEP4, CCDC138, GPSM2, SYPL1, ECE1, PEG10, VEPH1, RPUSD3, GGTLC2, KIF11, LRRC17, FUNDC1, OR7G1, GP1BA, LOC401131, METTL23, MCM4,
GLT8D1, DPY19L2, MOCS3, CUTC, HNMT, AGL, SYT11, STON1, CAPN2, LHX2, ARAP2, SPANXN4, TMEM106B, PLAU, CLPX, GNRHR2, GNG11, APRG1, ZDBF2, DHTKD1, FAM181A, CA3, DNAL1, SLIRP, UNC119B,
ZNF395, TIGD5, DUT, PEX7, DERL3, CLHC1, ACSM3, HIPK3, TLCD3A, SKA1, PTK7, PIK3R2, VCAM1, SYNE3, UBE2C, KDM6A, CKAP2L, LRP6, TROAP, LRRC3B, MCM7, MTMR10, ADGRA3, ABCB4, CNKSR3,
PRM1, ACADS, SASS6, BDH2, APEX2, CEP70, ATAD2, SPOPL, DEPDC4, DLD, CBY2, CPSF7, OSTC, PNRC1, PGGT1B, UNC13C, PDLIM5, RBM41, SALL3, MMADHC, CNN3, PDPN, RANBP2, EIF2AK2, RNASE9,
NAA50, MRPL47, CCDC25, LOC728024, TMEM14C, B3GNT5, MGAT2, MRPL17, MAP3K1, TMEM243, TFAP2C, SRP9, UBE2D3, GIT2, CDC45, H4C2, TRAIP, ADH5, POLD1, PCP2, SPC25, NBR2, BCAR3, QKI, CRISPLD1,
MCUB, CTDSP2, MOS, CATSPER3, KIF14, FAM114A1, VENTXP1, HEG1, SNTB2, RAN, CYP4Z2P, PRR16, OPLAH, KRABD1, KDELR3, CARD8, KIF2C, ZMYM5, SDHD, GPC6, PEX2, ACBD5, MRPL13, ALDH9A1, SNX27,
ACP6, LPAR4, EXO1, TRIP10, ZXDB, ZNF805, ANKRD20A12P, EPG5, CYP4F35P, MOB4, DHRS3, PDCL, TOPORS, CBX2, CALU, HAO2, SWAP70, SLCO4C1, NUP210, P2RX4, ADRA1A, SAFB, SENP7, ABHD15, HSPA2,
SACK1D, CNBD1, IFT57, SERPINB13, RAB27A, FANCI, HMGCS1, ACSM2B, CDC20, LOC554207, SMIM3, ISG20, CELF2, MT2A, LSM8, ZNF572, NCAPG, TTC19, PARP9, GSTO2, LINC00052, ERBB2, LAPTM4A, FGF2, LRP5,
ASF1B, MCL1, S1PR3, AGTRAP, ITGA7, ZNF28, CCDC71L, LTBP3, ACADVL, FKBP3, MRPL57, P3H3, ANXA2, H2BC14, LOC440895, SLITRK2, ACOT11, HAUS6, CHDH, NR2F1, ADGRG1, LOC100132306, PIR, BAK1, AGFG2,
TANC1, ELOVL2, LOC727983, FEN1, STOX1, H2BC17, TEX55, UBE2T, PRTFDC1, SFRP2, ZNF670, NEMP2, LAMA3, ALG1, IFIT2, LINC02915, PIAS2, LYSMD3
